Organism: Homo sapiens
Source: Enrichr library Enrichr Submissions TF-Gene Coocurrence
Set type: genes that most often occur with a transcription factor in gene lists submitted by users
Resource: http://amp.pharm.mssm.edu/Enrichr

Genes (299):
JUNB, GRB10, NFKBIA, EIF4G1, H1-0, PTBP1, PXDN, DDR2, TNS3, FEM1C, EFNA1, PIK3R1, KHSRP, ATP6V0E2, APP, PTMA, GAPDH, RHOB, AURKB, FOS, TUBA4A, PIM1, VEGFA, ID1, CCND1,
PPP1R15A, PCBP1, H1-2, DUSP6, TPM1, IRF2BP2, EPRS1, HOOK1, ECE1, CSTB, ZFP36L1, CHD3, ODC1, TSC22D1, TPI1, LAPTM4B, HHAT, ACTN4, LITAF, MFGE8, FOSL2, ABLIM1, PIGU, SHMT2, ARID1A,
FDFT1, CALD1, DDIT4, PIM3, SET, ZYX, EFHD2, TUBB, HMGA1, VIM, DUSP1, SPRY2, PABPC1, CHEK2, YWHAZ, HSP90AA1, PHC2, LPIN1, LDHB, CELSR1, PLEC, CCN1, LY6E, ATP1B1, KLF6,
IRS2, NFE2L1, JUP, LASP1, GPI, STAT1, SLC38A2, LAMA5, GADD45B, PFKFB3, POLR1B, DLC1, CD44, LDHA, SAT1, GRINA, PHLDA1, PKN1, TRAF3, NCOR2, HNRNPU, ITM2C, ALCAM, SMAD3, BRD2,
ELOVL6, GADD45A, TCF3, PKM, EIF4EBP1, STAT3, ERRFI1, KLF9, LDLR, ACTB, IFITM3, HOOK2, CDKN1A, ATP1A1, CCND2, ANXA2, BCL2L1, DDR1, TUBA1B, ATF4, RRM2, SERPINB8, POLR1G, EIF1, H2AX,
MRPS12, ACTN1, ZFHX3, PHGDH, SGK1, EEF2, DDOST, TINAGL1, SLC20A1, MRPS7, NOP53, NR3C1, MGLL, COLEC11, PRG2, ZMIZ1, EGR1, SERBP1, BHLHE40, ID3, GDF15, PFKP, EEF1A1, ATF3, XBP1,
ZFP36, ALDOA, HMGB1, SLC38A1, MRTFA, GSE1, KRT18, MYH9, B2M, TXNIP, SOX4, INSIG1, NHERF1, CBX4, RARA, BTG1, SOCS2, NEURL1, TUBA1A, ENO1, IRF1, CXXC5, FOXO3, PSAP, GRN,
ADD3, ID2, PLXNB2, CTDSP2, ZFP36L2, DPYSL2, DHRS3, KLF10, CTSB, BCL6, LMNA, TAGLN2, PITRM1, DUSP4, COL18A1, MT2A, MXI1, TGIF1, GPX4, TRIM28, CLU, HSPA8, SREBF1, BCL3, FANCA,
CKB, IER3, RXRA, SDC4, CITED2, TFRC, SMIM29, TNK2, YBX1, MRPL41, SOAT2, TRIB3, SRCAP, FGFR1, PRKCSH, HES6, RCC2, HSPA5, SCARB1, SRRM2, MBNL1, JUND, HSPB1, MEF2D, ETS2,
TOB1, MARCKS, FASN, FABP5, IVNS1ABP, GLUL, GNAS, EFNA2, ARHGEF2, FTH1, MAZ, AHNAK, THBS1, SQSTM1, IGFBP4, UBC, JUN, NFIC, MAP7D1, FADS1, ARID5B, SLC3A2, SLC2A1, FN1, HSP90AB1,
DNPEP, CD9, SMAD7, LGALS1, NCOA3, MLF2, LRIG1, SLC29A1, S100A10, RTN4, NDRG1, RPL13, CEBPB, TRIB1, HES1, SLC7A5, MKNK2, PNRC1, FLNB, ADGRG1, PLPP3, SRM, GSN, ACTG1, CD63,
NPPC, IRF2BPL, CIRBP, MARCKSL1, HERPUD1, CDK6, HSPD1, PDPK1, NFIL3, BTG2, MCM2, PPIF, IER2, DBI, FSCN1, PRNP, KLF4, MIF, P4HB, PTP4A3, TCF4, IER5, MCM7, MYC

Set: REPIN1
